Isopeptidase T (USP5)
Therapeutic Target Database, preclinical target

Gene: USP5
Synonyms: Ubiquitin-specific-processing protease 5; Ubiquitin thioesterase 5; Ubiquitin carboxyl-terminal hydrolase 5; ISOT; Deubiquitinating enzyme 5
Class: Peptidase
EC number: EC 3.4.19.12
Function: Involved in unanchored 'Lys-48'-linked polyubiquitin disassembly. Binds linear and 'Lys-63'-linked polyubiquitin with a lower affinity. Knock-down of USP5 causes the accumulation of p53/TP53 and an increase in p53/TP53 transcriptional activity because the unanchored polyubiquitin that accumulates is able to compete with ubiquitinated p53/TP53 but not with MDM2 for proteasomal recognition. Cleaves linear and branched multiubiquitin polymers with a marked preference for branched polymers.

Drugs by highest clinical status
Preclinical: vialinin A (inhibitor); BAP-15
